Set: regulation of osteoblast proliferation (GO:0033688)
Species: Danio rerio
Database: FishEnrichr library GO Biological Process GeneRIF Predicted zscore
Set type: genes predicted for the term from their co-expression with genes already linked to it

Genes (81):
- ackr3b (atypical chemokine receptor 3b)
- adgra2 (adhesion G protein-coupled receptor A2)
- ajuba (ajuba LIM protein)
- akt2 (AKT serine/threonine kinase 2)
- amotl2a (angiomotin like 2a)
- bmp2a (bone morphogenetic protein 2a)
- boc (BOC cell adhesion associated, oncogene regulated)
- cav1 (caveolin 1)
- cd2ap (CD2 associated protein)
- cdh2 (cadherin 2, type 1, N-cadherin (neuronal))
- cdo1 (cysteine dioxygenase, type I)
- cdon (cell adhesion associated, oncogene regulated)
- cemip2 (cell migration inducing hyaluronidase 2)
- col12a1a (collagen, type XII, alpha 1a)
- col12a1b (collagen, type XII, alpha 1b)
- col18a1a (collagen type XVIII alpha 1 chain a)
- col1a1a (collagen, type I, alpha 1a)
- col1a1b (collagen, type I, alpha 1b)
- col2a1b (collagen, type II, alpha 1b)
- col4a5 (collagen type IV alpha 5 chain)
- creb3l2 (cAMP responsive element binding protein 3 like 2)
- cyp26b1 (cytochrome P450 family 26 subfamily B member 1)
- dlx3b (distal-less homeobox 3b)
- dusp6 (dual specificity phosphatase 6)
- efnb2b (ephrin B2b)
- enpp2 (ectonucleotide pyrophosphatase/phosphodiesterase 2)
- ephb4b (eph receptor B4b)
- erbb2 (erb-b2 receptor tyrosine kinase 2)
- fbn3 (fibrillin 3)
- fermt2 (FERM domain containing kindlin 2)
- fgf3 (fibroblast growth factor 3)
- fgfr2 (fibroblast growth factor receptor 2)
- foxc1a (forkhead box C1a)
- foxc1b (forkhead box C1b)
- frem1b (Fras1 related extracellular matrix 1b)
- fzd2 (frizzled class receptor 2)
- fzd7a (frizzled class receptor 7a)
- gas6 (growth arrest specific 6)
- gata6 (GATA binding protein 6)
- gli2a (GLI family zinc finger 2a)
- gpc4 (glypican 4)
- hspg2 (heparan sulfate proteoglycan 2)
- igf2b (insulin like growth factor 2b)
- inppl1a (inositol polyphosphate phosphatase like 1a)
- ism1 (isthmin 1)
- itga8 (integrin subunit alpha 8)
- jag1b (jagged canonical Notch ligand 1b)
- jupa (junction plakoglobin a)
- klf6a (KLF transcription factor 6a)
- krt8 (keratin 8)
- lamb1a (laminin subunit beta 1a)
- lum (lumican)
- met (MET proto-oncogene, receptor tyrosine kinase)
- mmp14a (matrix metallopeptidase 14a (membrane-inserted))
- mmp14b (matrix metallopeptidase 14b (membrane-inserted))
- mmp2 (matrix metallopeptidase 2)
- myo1b (myosin IB)
- myo1cb (myosin Ic, paralog b)
- net1 (neuroepithelial cell transforming 1)
- pard6gb (par-6 family cell polarity regulator gamma b)
- pdgfra (platelet-derived growth factor receptor, alpha polypeptide)
- pes1 (pescadillo ribosomal biogenesis factor 1)
- plod1a (procollagen-lysine, 2-oxoglutarate 5-dioxygenase 1a)
- plxnb2a.1 (plexin b2a, tandem duplicate 1)
- rab11a (RAB11a, member RAS oncogene family)
- rock2a (rho-associated, coiled-coil containing protein kinase 2a)
- rpl5a (ribosomal protein L5a)
- sdc2 (syndecan 2)
- serpinh1b (serpin peptidase inhibitor, clade H (heat shock protein 47), member 1b)
- sfrp5 (secreted frizzled-related protein 5)
- slc16a1b (solute carrier family 16 member 1b)
- smo (smoothened, frizzled class receptor)
- sox9a (SRY-box transcription factor 9a)
- sparc (secreted protein, acidic, cysteine-rich (osteonectin))
- tp53bp2a (tumor protein p53 binding protein, 2a)
- tp63 (tumor protein p63)
- vclb (vinculin b)
- wls (Wnt ligand secretion mediator)
- wnt5b (wingless-type MMTV integration site family, member 5b)
- yap1 (Yes1 associated transcriptional regulator)
- ybx1 (Y box binding protein 1)
